Organism: Mus musculus
Source: Rat Genome Database disease ontology annotations
Evidence codes: IAGP association of genotype and phenotype; ISO sequence orthology

Genes annotated directly (1):
- Crb1 (crumbs family member 1, photoreceptor morphogenesis associated): IAGP from MouseDO; ISO from OMIM; ISO from ClinVar PMID:10508521

Disease: Leber congenital amaurosis 8
A Leber congenital amaurosis that is characterized by night blindness and thick unlaminated retinas and has material basis in mutation in the CRB1 gene on chromosome 1q31-q32.
Identifier: DOID:0110079
Synonyms: LCA8
Parent terms: is a autosomal recessive disease; is a Leber congenital amaurosis
